Organism: Mus musculus
Source: Rat Genome Database disease ontology annotations
Further genes annotated only to more specific terms: 5716
Evidence codes: IAGP association of genotype and phenotype

Genes annotated directly (1):
- Slc10a7 (solute carrier family 10 (sodium/bile acid cotransporter family), member 7): IAGP from MouseDO

Disease: syndrome
A disease characterized by a group of signs and symptoms that occur together and characterize a particular abnormality.
Identifier: DOID:225
Synonyms: symptom cluster; symptom clusters; syndromes
Parent terms: is a disease
Child terms with annotated genes: restless legs syndrome (18); Stevens-Johnson syndrome (47); xeroderma pigmentosum (14); Asperger syndrome (4); mulibrey nanism (3); Frasier syndrome (1); Usher syndrome (32); Gitelman syndrome (8); Brugada syndrome (43); Sertoli cell-only syndrome (4); yellow nail syndrome (1); Donohue syndrome (1); Carney complex (2); Alstrom syndrome (4); Netherton syndrome (3); Weill-Marchesani syndrome (6); Barth syndrome (3); Liddle syndrome (4); Gamstorp-Wohlfart syndrome (1); visceral heterotaxy (55); Walker-Warburg syndrome (22); orofacial cleft (283); Seckel syndrome (13); Senior-Loken syndrome (11); asphyxiating thoracic dystrophy (44); triple-A syndrome (1); Aicardi-Goutieres syndrome (11); Allan-Herndon-Dudley syndrome (1); oculocutaneous albinism (60); Rh deficiency syndrome (1); arterial tortuosity syndrome (5); Arts syndrome (2); Baller-Gerold syndrome (1); Bart-Pumphrey syndrome (1); Beare-Stevenson cutis gyrata syndrome (1); fetal alcohol syndrome (2); Birk-Barel syndrome (2); Bjornstad syndrome (1); Borjeson-Forssman-Lehmann syndrome (1); Bowen-Conradi syndrome (1); brachydactyly-syndactyly syndrome (1); branchiooculofacial syndrome (2); Brown-Vialetto-Van Laere syndrome (3); electroclinical syndrome (466); infancy electroclinical syndrome (101); ornithine translocase deficiency (1); deafness-dystonia-optic neuronopathy syndrome (2); ARC syndrome (3); Armfield syndrome (1); hydrolethalus syndrome (2); Ogden syndrome (1); proximal symphalangism (2); persistent Mullerian duct syndrome (2); short QT syndrome (9); multiple synostoses syndrome (4); cerebral creatine deficiency syndrome (6); Kahrizi syndrome (1); temtamy preaxial brachydactyly syndrome (1); urofacial syndrome (2); CHARGE syndrome (12)
